Organism: Homo sapiens
Source: LncTarD

Positively regulated targets (3):
- AK055347: Osteosarcoma, cell proliferation(+);cell invasion(+);apoptosis process(-); PMID 28123573
- NEAT1 (nuclear paraspeckle assembly transcript 1): Lung cancer, transcriptional regulation, tumorigenesis(+);cell proliferation(+);prognosis(-); PMID 28615056
- MALAT1 (metastasis associated lung adenocarcinoma transcript 1): Lung cancer, transcriptional regulation, tumorigenesis(+);cell proliferation(+);prognosis(-); PMID 28615056

Regulator (lncRNA or gene): POU5F1 (POU class 5 homeobox 1)
